# regulation of aerobic respiration

Organism: Sus scrofa
Source: Gene Ontology annotations
Aspect: biological process
Evidence codes: IEA electronic annotation

Any process that modulates the frequency, rate or extent of aerobic respiration.

Genes annotated directly: involved in, IEA (5):
- ACTN3 (actinin alpha 3)
- CBFA2T3 (CBFA2/RUNX1 partner transcriptional co-repressor 3)
- NOP53 (NOP53 ribosome biogenesis factor)
- SHMT2 (serine hydroxymethyltransferase 2)
- VCP (valosin containing protein)

Further genes annotated to more specific terms (11):
- ABCD1 (ATP binding cassette subfamily D member 1)
- ETFRF1 (electron transfer flavoprotein regulatory factor 1)
- ISCU (iron-sulfur cluster assembly enzyme)
- MLXIPL (MLX interacting protein like)
- NUPR1 (nuclear protein 1, transcriptional regulator)
- PINK1 (PTEN induced kinase 1)
- RHOA (ras homolog family member A)
- SIRT3 (sirtuin 3)
- SLC25A33 (solute carrier family 25 member 33)
- TEFM (transcription elongation factor, mitochondrial)
- UQCC2 (ubiquinol-cytochrome c reductase complex assembly factor 2)

Identifier: GO:1903715
Parent terms: is a regulation of cellular respiration
Regulates: regulates aerobic respiration
Child terms with annotated genes: regulation of oxidative phosphorylation (13); regulation of mitochondrial electron transport, NADH to ubiquinone (1)
